PMC10014582-41417 2022 572 MOESM7 ESM.xlsx-Sheet1-Supplementary Data 7 MSK-IMPACT 468 Panel Genes SIK1
Homo sapiens, Enrichr library Rummagene kinases

Study: PMC10014582
Set type: gene sets mined from supplementary tables of open-access papers
Resource: https://rummagene.com/

Genes (462):
CSF3R, ERBB4, ID3, IDH2, PDCD1LG2, FGFR2, REL, FOXO1, SLX4, SH2D1A, COP1, NCOA3, EPAS1, MDC1, DICER1, IKBKE, CDC42, NFE2L2, PGR, CDC73, KMT5A, TGFBR2, BCL10, SDHC, MED12,
KDM6A, POLE, RAD51B, PIK3CG, TAP2, TCF7L2, TGFBR1, CCND2, PTEN, MRE11, ASXL1, TET2, CCND1, PTPRD, ELF3, MST1, NF1, EPCAM, IRF4, CDK8, MAP3K13, GREM1, NTHL1, INSR, MAP3K1,
MYCL, FLT3, NOTCH2, RHOA, ERF, SHOC2, PAK5, MET, TP53BP1, RAD21, GATA2, CD274, TP63, ERRFI1, MSH3, TSC2, PTPN11, NTRK1, ETV6, IFNGR1, DIS3, INHBA, MTOR, GPS2, CBL,
BRAF, IGF2, NKX2-1, TSC1, RUNX1, TENT5C, JAK1, ZRSR2, DNMT1, ELOC, MDM2, ABRAXAS1, SDHAF2, CDK12, NUF2, FOXP1, SMAD3, IRS1, SMARCB1, RAD51C, ASXL2, CXCR4, UPF1, KNSTRN, PIK3C2G,
KDM5C, DOT1L, CD79A, PTCH1, GATA1, H3C15, CARM1, KLF4, VEGFA, BCL2, PRDM14, EIF4A2, SPRED1, ICOSLG, RICTOR, AURKA, EIF1AY, ERBB3, MAPKAP1, U2AF1, PDGFRB, CD79B, NRAS, CDK6, DNMT3A,
XRCC2, AMER1, AKT3, RAD50, ERBB2, FAT1, DAXX, NOTCH3, KDM5A, RECQL4, RRAGC, TNFRSF14, BCL2L1, BRD4, SOCS1, MAPK1, AXIN2, MAP2K1, RRAS, RAF1, BARD1, PIM1, BRCA1, PPP4R2, PHOX2B,
KDR, ARID1B, ARID2, CYLD, MDM4, NTRK2, LYN, RPTOR, CCNE1, RASA1, RAD54L, PALB2, SDHB, MITF, CSDE1, NOTCH1, SH2B3, CRLF2, SDHD, SMO, RET, MST1L, ERG, IRS2, FOXL2,
CRKL, NSD1, SMARCA4, CHEK1, STK11, RHEB, PPM1D, ESR1, PIK3R2, LATS1, WT1, DNMT3B, RARA, FANCA, PRKN, RAD51D, WWTR1, YAP1, RRAS2, KIT, TSHR, NEGR1, ERCC2, TRAF2, MUTYH,
MST1R, KMT2D, WHR1, ROS1, ZRSR2P1, ERCC4, SOS1, FGF3, ALOX12B, KRAS, BRIP1, STAG2, CDH1, DUSP4, DDR2, PIK3R3, PLCG2, CIC, VHL, EZH1, SMAD2, INPP4B, MLH1, CUL3, GATA3,
BABAM1, TBX3, VTCN1, XPO1, RBM10, SOX17, NSD2, RNF43, MGA, PPARG, FGF19, CALR, IKZF1, SPOP, RAD52, INPPL1, CDKN2C, MEF2B, PLK2, TEK, ZFHX3, PMS2, NUP93, MAX, FUBP1,
GLI1, EGFR, POLD1, RB1, ATM, RIT1, CENPA, PIK3CB, YES1, FLT4, KMT2A, CTNNB1, EP300, MYOD1, PIK3CA, IDH1, FGFR3, PRDM1, FH, AXIN1, CDKN1A, FANCC, AKT1, MAP2K2, TMEM127,
KMT2C, H3C13, NFKBIA, NF2, EPHA3, SYK, EZH2, SHQ1, PIK3C3, H3-5, MAPK3, ARID1A, SRSF2, RPS6KA4, BLM, CARD11, E2F3, CDK4, BIRC3, STAT5A, BAP1, PDPK1, APC, MYCN, SDHA,
ANKRD11, PMAIP1, AXL, RTEL1, FBXW7, NTRK3, H3-3A, FGF4, SOX2, CEBPA, CSF1R, RXRA, DROSHA, PDCD1, RPS6KB2, SESN3, SF3B1, FLCN, CD276, AR, MSI1, CDKN2B, FGFR4, GNAQ, INHA,
HGF, MAP2K4, IL7R, SMARCD1, XIAP, EPHA5, AGO2, SUFU, INPP4A, RAD51, STK40, NKX3-1, TET1, PTPRT, EIF4E, LMO1, GSK3B, ARAF, PRKAR1A, NPM1, NBN, BORCS8-MEF2B, CTLA4, MEN1, MSH6,
RAB35, BMPR1A, PRKCI, PBRM1, BCL2L11, MSH2, FLT1, EIF1AX, MYD88, TMPRSS2, MCL1, CCNQ, GNAS, MSI2, ATR, SOX9, NOTCH4, MAP3K14, ATRX, ACVR1, AURKB, BTK, STAT3, HRAS, PPP6C,
MALT1, ERCC5, CHEK2, H3C14, PAK1, EPHB1, IL10, ALK, JAK2, BBC3, FYN, MPL, SMAD4, JUN, B2M, KMT2B, PARP1, BIRC8, STAT5B, CYSLTR2, PIK3R1, RAC2, PRKD1, TNFAIP3, SPEN,
SUZ12, EPHA7, TRAF7, DNAJB1, PTPRS, H3C2, KEAP1, CDKN2A, BCL6, ERCC3, PIK3CD, HOXB13, CTCF, EGFL7, HNF1A, IGF1, CCND3, EED, PTP4A1, PREX2, MYCLP1, IGF1R, AKT2, SMYD3, BCOR,
CDKN1B, TOP1, TERT, PMS1, LATS2, ETV1, PPP2R1A, CBFB, SESN2, RAC1, PDGFRA, TP53, ABL1, SESN1, RECQL, JAK3, FOXA1, PNRC1, PAX5, CASP8, TCF3, BRCA2, ARID5B, TAP1, DCUN1D1,
NCOR1, SRC, GRIN2A, PDPK2P, SETD2, RYBP, GNA11, H2BC5, CREBBP, H1-2, NSD3, FGFR1
